Organism: Mus musculus
Source: ChIP-Atlas target genes
Method: ChIP-seq peaks within 1 kb of the transcription start site, averaged over public experiments; at most 1,000 genes are listed

Genes ranked by mean peak score (1000):
Vps50, Atg14, Med6, Rbm48, Pex1, Sumf1, Gpatch3, Zc3hc1, Nagpa, Cpsf1, Ndufa9, Gatb, Tctn2, Znhit3, Rpp30, Trmt44, Spns1, Ing4, Snrpc, Cdkal1, Smg8, Rbsn, Ciao3, Pcid2, Cul4a,
Vma12, Poldip2, Mrpl1, Smpd4, Vps11, Snrnp200, 1810024B03Rik, Rpl9, Lias, Ttc27, Nup133, Slc25a26, Ndufaf1, Mrpl21, Ighmbp2, Lonp1, Catsperd, Chchd2, Fancd2, Emc3, Psmb7, Mrpl35, Metap1d, Ndufaf7, Cebpz,
Setd3, Ccnk, Bbs1, Ndufs7, Crbn, Uqcc1, Nup155, Ddx52, Tmem242, Mrpl39, Polr2k, Eral1, Ndufv1, Tomm22, Supt4a, Mrps18c, Helq, Dhx30, Kat8, Nmt1, Bms1, Mrm3, Glod4, Zfyve26, Rad51b,
Timm44, Rtf2, Wdr74, Tatdn3, Nsl1, Rbm8a, Rpap1, Psmg3, Wdr70, Urm1, Gtf2h3, Eif2b1, D8Ertd738e, Alkbh3, Aars2, Rfc4, Ttc4, Polr2j, Opa1, Sf3b2, Mtg1, Rbm19, Mrps18a, L3mbtl2, Commd9,
Prkrip1, Sap30bp, Recql5, Tomm6, Dnttip2, Igbp1, Ube4a, Rgl2, U2surp, Trnt1, Trub2, Nup214, Idh3b, Ess2, Bsdc1, Trip4, Tfip11, Rbx1, Dnajc30, Bud23, Mdh1b, Fastkd2, Tonsl, Ndufa10, Wdr48,
Vps33a, Rbm34, Nol11, Fbxw8, Hif1an, Nup107, Tmem128, Zdhhc16, Exosc1, Ergic2, Pigt, Wdr24, Ppt1, Phf5a, Aco2, Mrps22, Mrps14, Zfand2a, Dffb, Cep104, Syf2, Eif3h, Ndufa5, Asb15, Ndufaf2,
Rpf1, Med24, Lsm5, Smu1, Znrd2, Traip, Krr1, Mtx1, Vac14, Stx16, Serp1, Eif2a, Whr1, Dxo, Mrpl45, Ubr4, Nsfl1c, Washc2, Hspbp1, Yif1a, Zzz3, Cops8, Ptcd3, Polr1a, Usp20,
BC005624, Wdr53, Fbxo45, Ppil4, BC003965, Cdk11b, Utp20, Mrpl58, Tfpt, Prpf31, Mettl25, Ccdc59, Med23, Mrpl44, Xpc, Lsm3, Zfp830, Cct6b, Commd10, Klhdc4, Secisbp2, Ddx46, Mrps11, Mrpl46, Ints14,
Mettl2, Spdl1, Trmo, Alg1, Smn1, Rfc1, Mrps15, C87436, Tubgcp6, Mrpl2, Klc4, Xab2, Pet100, B9d1, Ppih, Dph1, Dpp7, Ddx49, Cope, Rbm6, Mrpl30, Mitd1, Dus2, Ddx28, Trmt1,
Osbpl9, B4galt7, Bet1, Mvk, Mmab, Zcchc10, Palb2, Dctn5, Tmem203, Ndor1, Phb2, Emg1, Tbp, Zmat2, Chmp1b, Polr3f, Dzank1, Mrps10, Lars2, Atp5me, Nufip1, Gpalpp1, Lin52, Aldh6a1, Mrps31,
Tmem101, Lrriq3, Fpgt, Ddx41, Sptlc1, Snrpg, Ppie, Rsrc2, Kntc1, Bcas3, Abt1, Med27, Sppl2b, Lsm7, Med1, Sf3a3, Emc4, Mrpl3, Ncbp2, Ncbp2as2, Mtmr14, Os9, Wdr25, Wars1, Pfas,
Elp5, Ctdnep1, Zcchc4, Txnl4b, Dhx38, Tyw2, Dohh, Sfswap, Dus1l, Rrp15, Slu7, Mrpl48, Dnajc8, Atp5if1, Mrpl11, Gins1, Mtx3, Pacrgl, Mrps17, Snrnp27, Tysnd1, Neurl2, Ctsa, Wdr18, Vps51,
Atp7b, Alg11, Gpn1, Ipo11, Nuf2, Arfgap2, Frg1, Taco1, Sde2, Dmac2, Aip, Ppwd1, Cenpk, Med20, Gm20517, Bysl, Wbp11, BC049715, Rpusd2, Snf8, Pepd, Clcn7, Pelp1, Ruvbl2, Gys1,
Rtel1, Ndufs3, Kbtbd4, Cwf19l1, Mrpl55, Ints1, Mydgf, Klhl20, Taf11, Gtf3c3, Ndufb8, Thoc1, Pdcd2l, Tmem186, Pmm2, Ddx19a, Nip7, Cog8, Zfpl1, Cdca5, Tbl3, Ndufaf5, Esf1, Supt6, Sdf2,
Gpr107, Lman2, Caap1, Xkr6, Tut1, Ash2l, Yipf2, Timm29, Mrpl27, Eme1, Pdss2, Phf7, Bap1, Mtif2, Ybey, Mcm3ap, Fam162a, Mix23, Gfm1, Xpnpep3, St13, Emc7, Edc4, Sf3b3, Cog4,
Mrpl10, Lrrc46, Mrpl49, Fau, Sirt3, Psmd13, Ap3s2, Bloc1s4, Dynlt2a2, Dynlt2a3, Snrpb2, Ptcd2, Mrps27, Tyw3, Cryz, Magoh, Mrpl22, Commd4, Rfc2, Rrp7a, Rbm42, Psmb6, Xrra1, Spcs2, Hint2,
Taf2, Hagh, Fahd1, Pgap3, Babam1, Mrpl53, Cdc23, Skic8, Sarnp, Ormdl2, Paf1, Med29, Rce1, Gins4, Tbc1d23, Senp1, Pfkm, Tbc1d14, Tmem39a, Fam161b, Coq6, Yeats4, Parp2, Rptor, Spsb3,
Nubp2, Sdhb, Mtpap, Tcte3, Fbxw2, Rbm28, Isy1, Med9, Psmb2, Ddx47, Zc3h18, Ccdc86, Brms1, Tgoln2, Tgoln1, Brf2, Aar2, Rpl23, Lyrm4, Fars2, Atg7, Cep55, Ushbp1, Polr3b, Nol10,
Clptm1l, Pigq, Supt7l, Slc4a1ap, Ranbp6, Prpf38a, Orc1, Mrps30, Abraxas2, Ermardl1, Wdr76, Mfap1a, Polr3a, Coq5, Nudcd3, Chchd5, Med4, Rnf166, Ctu2, Farsa, Cdc45, Tma16, Mis18a, Ddost, Ermard,
Nob1, Rictor, Gpatch4, Otub1, Taf8, Ermardl2, Pigf, Cript, Utp15, Ankra2, Mterf4, Timm50, Ddx56, Tedc2, Mettl17, Gtf3c5, Ddx27, Anapc1, Zdhhc3, Exosc7, Pfdn2, Nit1, Med28, Tubgcp3, Mettl25b,
Isg20l2, Cd2bp2, Snrpd3, Gucd1, Nudt1, Mrm2, Pik3r2, Ddx18, Copz1, Serac1, Gtf2h5, Tm9sf4, Eef1ece2, Eef1akmt4, Alg3, Prpf6, Itpa, Tnpo3, Scfd1, Nme6, Nop16, Higd2a, Abtb1, Zfp513, Eaf2,
Pigu, Elac2, Dhdds, Endov, Nolc1, Tor1aip2, Tor1aip1, Vps52, Rps18, Dhodh, Rps28, Ndufa7, Btf3, Srp68, Ncaph2, Lmf2, Sdhc, Mpz, Harbi1, Atg13, Cog2, Cspp1, Cops5, Ppig, Nbas,
Tmem258, Fen1, Tmem234, Eif3i, Atrip, Scrn3, Cirsr, Vps18, Drg2, Trub1, Noc4l, Ddx51, Eif2d, Tsn, Serinc4, Hypk, Poll, Dpcd, Ssna1, Anapc2, Cwc22, Rad1, Brix1, Stk36, Rnf25,
Timm17a, Tbc1d19, Lrrc57, Haus2, Nudt5, Cdc123, Ccdc43, Nvl, Dhx16, Vps25, Tbccd1, Dnajb11, Mrpl37, Cyb5rl, Mrpl19, Rnaseh1, Immt, Ankle2, Recql, Golt1b, Cbr4, Mtmr2, Fibp, Cenpu, Ift56,
Ubox5, Fastkd5, Shcbp1, Abcf3, Lsg1, Mterf1b, Ndufa12, Anapc10, Abce1, Trap1, Ap5z1, Zfp955a, Zdhhc6, Vti1a, Pfdn1, Mterf1a, Ezh2, Kif15, 1110059G10Rik, Grpel2, Kdm4d, Cwc15, Abcb8, Plekhm3, Dpm2,
Fcf1, Arel1, Mto1, Virma, Cdadc1, Ccz1, Ccdc57, Triap1, Gatc, Rundc1, Ptges3l, Eftud2, Dnaaf19, Zfp524, Fiz1, Erlin2, Dnajc11, Aaas, Rnf40, Cfap119, Bbs10, Myg1, Rmdn3, Rad51ap1, Ferry3,
Gpn3, Fam216a, Vps35l, Tbc1d15, Tsr2, Zfp119a, Nudt15, LTO1, Mrpl28, Mfap1b, Pigk, Tmx2, Med19, Slc35a4, Apbb3, Ubtd1, Mms19, Mnat1, Dmap1, Pigg, Vcf2, Rft1, Ska2, Prr11, Gtf2h4,
Ppip5k2, Gin1, Rnf7, Scfd2, Map3k7, Wdr46, Pfdn6, Mybbp1a, Topors, Tzmp1, Zfp955b, Ap4e1, Nsun6, Tchp, Chchd1, Pin1, Lsm2, Tas1r1, Nol9, Rer1, Morn1, Tars2, Pmpca, Entr1, Cox10,
Auh, Psme3, Top3a, Smcr8, Med18, Hemk2, Psmf1, Nop53, Letmd1, Zbtb45, Ubiad1, Psmc3, Htra2, Gosr1, Zc3h3, Exoc1, Eefsec, Tmem87a, Ganc, Rnf115, Polr3c, Trmt6, Mcm8, U2af1l4, Psenen,
Pak1ip1, Arl6ip4, Ints7, Gins3, Dtl, Unc50, Coa5, Tmem68, Tgs1, Trp53rkb, Atp13a1, Zswim1, Tbrg4, Prkdc, Mcm4, Ppp1r7, Pask, Coq7, Mocs3, Dpm1, Brca2, Pop4, Faf2, Fam204a, Fdxacb1,
Cfap68, Yipf4, Mphosph10, Mcee, Mul1, Poln, Haus3, Smg7, Senp5, Rbbp5, Sf3b6, Fra10ac1, Ctnnbl1, Ndufb3, Hycc2, Get3, Pdxdc1, Mpv17l, Polr2d, Nol7, Stk16, Glb1l, Acin1, Cdk10, Yju2,
Gle1, Twnk, Mrpl43, Dctn4, Ssbp1, Tti1, Rprd1b, Golga1, Gid8, Dido1, Gatd3a, Taf6, Mzt2, Dnaja3, Cnpy4, Mrpl9, Tomm70a, Med21, Zfp959, Nup93, Surf2, Surf1, Naxd, Malsu1, Rpa2,
Mrps35, Ngdn, Commd2, Mis12, Derl2, Washc5, Nsmce2, Mtrex, Dhx29, Ndufa2, Ik, Sf3b5, Ivd, Larp4, Sec13, Glmp, Ovca2, Heatr6, Thoc5, Mtmr9, Cdca8, Airim, Tmem183a, Otud6b, Nsa2,
Gfm2, Xrcc2, Ints4, Snip1, Dnali1, Fam149b, Ecd, Zfp661, Mrps5, Tbc1d22a, Ptpn21, Zc3h13, Supv3l1, Mrpl16, Pwp2, Zbtb17, Gpatch1, Vps41, Slc35b1, Polr1f, Wdr11, Sf3b4, Ngrn, Lamtor5, Grn,
Nek2, Hdac4, Gtpbp10, Tepsin, Ndufaf8, Eif3e, Cwc25, Cdk5rap1, Galk2, Cops2, Mtf2, Man1b1, Tmem217, Tbc1d22b, Tyw5, Maip1, Acad9, Armc1, Kmt2b, Necap1, Sec22b, Pigo, Ttc1, Crnkl1, Cfap61,
Thg1l, Heatr1, Ino80b, Snx29, Fam98b, Ubxn1, Dnajc9, Map4k1, Eif3k, Cox7a2, Brd10, Kxd1, Pex3, Adat2, Gps2, Exosc9, Pxmp2, Pole, Nelfb, Sar1b, Gid4, 1110038F14Rik, Nmnat1, Lzic, Eif3f,
Ltn1, Atp5mf, Ruvbl1, Gmppb, Magohb, Nsrp1, Qars1, Taf3, Coa8, Bag5, Psmc6, Mettl14, Ost4, Psmg1, Trmt61a, Dcp1a, Dnajc24, Becn1, Cstf1, Aurka, Nat10, Rpl23a, Ubxn11, Nsun5, Sass6,
Psma6, Mrps23, Vmp1, Ptrh2, Psmd3, Terf2ip, Kars1, Antkmt, Tufm, Slirp, Nrp, Alkbh1, Zfp677, Rpusd1, Chtf18, Pggt1b, Wdr45b, Mecr, Nup54, Rbmx2, Usp8, Uba5, Acad11, Kti12, Tti2,
Ndufs4, Exoc4, Stx18, Aqr, Ift52, Cox16, Prorsd1, Pik3c3, Rps14, Pola2, Dhx8, Zfp668, Zfp646, Stoml2, Psma1, Napg, Dctn6, Poc5, Ndufb6, Wdr4, Mettl1, Eef1akmt3, Nr1h2, Lrpprc, Sgo2a,
Rab3gap1, Uxt, Sec23b, Tamm41, Ddx39a, Lsm8, Ube3b, Kctd10, Dpp3, Snrpe, Ddx10, Gan, Purb, Rrm1, Tcp1, Mrpl18, Uqcrfs1, Sirt7, Smarcad1, Mrps9, Kctd5, Tsen15, Dctn3, Eif1ad, Banf1

Factor: Kdm5a (lysine demethylase 5A)
